Set: detection of temperature stimulus involved in sensory perception of pain (GO:0050965)
Species: Drosophila melanogaster
Database: FlyEnrichr library GO Biological Process 2018
Set type: genes annotated to a Gene Ontology biological process

Genes (11):
- stj (straightjacket)
- gas (gasoline)
- jtb (jetboil)
- pain (painless)
- bug (bunker gear)
- firl (firelighter)
- TrpA1 (Transient receptor potential cation channel A1)
- subdued (subdued)
- prim (primacord)
- thw (thawb)
- jef (jet fuel)
